Curated Gene Ontology annotations of one organism
Evidence codes: IDA direct assay

rosmarinate synthase activity (molecular function, GO:0050266)
- RAS (Rosmarinate synthase): enables, IDA PMID:21354582

Organism: Melissa officinalis
